Organism: Schizosaccharomyces pombe
Source: PomBase single-locus phenotype annotations

Genes whose perturbation gives this phenotype (1):
- rum1 (CDK inhibitor Rum1): rum1delta (deletion, Western blot assay) PMID:9614176

Phenotype: normal protein level during cellular response to pheromone
A cell phenotype in which the amount of protein measured in a cell during a cellular response to a pheromone is normal (i.e. indistinguishable from wild type). Total protein or a specific protein may be affected.
Identifier: FYPO:0006573
Parent terms: is a normal protein level
